# glomerulus morphogenesis

Organism: Danio rerio
Source: FishEnrichr library Phenotype GeneRIF
Set type: genes linked to the term through PubMed papers that mention both

Genes (13):
- apol1 (apolipoprotein L1)
- brca2 (BRCA2 DNA repair associated)
- dre-mir-143-1 (microRNA 143-1)
- mecom (MDS1 and EVI1 complex locus)
- myo1cb (myosin Ic, paralog b)
- notch1a (notch receptor 1a)
- nphs1 (NPHS1 adhesion molecule, nephrin)
- osr1 (odd-skipped related transcription factor 1)
- pals1a (protein associated with LIN7 1, MAGUK p55 family member a)
- pvalb7 (parvalbumin 7)
- s100b (S100 calcium binding protein, beta (neural))
- vhl (von Hippel-Lindau tumor suppressor)
- wt1a (WT1 transcription factor a)
